# Proteins Involved in Autistic Disorder and Aggression

Organism: Homo sapiens
Source: Enrichr library Elsevier Pathway Collection
Set type: genes taking part in a curated pathway
Resource: http://www.transgene.ru/disease-pathways/

Genes (21):
ADRB2 APP AVP BDNF CNR1 EGF EIF4E HGF HTR1A IL6 LEP MAPK1 MECP2 MTOR OXT OXTR PLAUR PTEN SLC6A4 TGFB1 TPH1
